Gene set: Polyadenylation of mRNA Homo sapiens h cpsfPathway
Species: Homo sapiens
Database: Enrichr library BioCarta 2016
Set type: genes taking part in a curated pathway
Resource: http://cgap.nci.nih.gov/Pathways/BioCarta_Pathways

Genes (9):
CSTF3, CPSF1, CSTF1, CPSF3, CSTF2, PAPOLA, CPSF2, PABPN1, CPSF4
